# PMC9235320-mmc2.xlsx-ST10 MR-353-targets-Supplementary Table 10A The Effects Of 353 Targets On COVID-19 Severity With Suggestive Mendelian Randomization Evidence P 0 05 Using HGI Data NR3C2

Organism: Homo sapiens
Source: Enrichr library Rummagene transcription factors
Set type: gene sets mined from supplementary tables of open-access papers
Resource: https://rummagene.com/

Genes (38):
- AATF (apoptosis antagonizing transcription factor)
- ABCC1 (ATP binding cassette subfamily C member 1 (ABCC1 blood group))
- AKAP9 (A-kinase anchoring protein 9)
- ALG11 (ALG11 alpha-1,2-mannosyltransferase)
- AP3B1 (adaptor related protein complex 3 subunit beta 1)
- CHMP2A (charged multivesicular body protein 2A)
- CUL2 (cullin 2)
- EXOSC5 (exosome component 5)
- FAM162A (family with sequence similarity 162 member A)
- G3BP2 (G3BP stress granule assembly factor 2)
- GGCX (gamma-glutamyl carboxylase)
- GOLGA3 (golgin A3)
- GOLGA7 (golgin A7)
- GOLGB1 (golgin B1)
- GPX1 (glutathione peroxidase 1)
- MRPS25 (mitochondrial ribosomal protein S25)
- NDUFAF1 (NADH:ubiquinone oxidoreductase complex assembly factor 1)
- NEU1 (neuraminidase 1)
- NHERF1 (NHERF family PDZ scaffold protein 1)
- NIN (ninein)
- NPC2 (NPC intracellular cholesterol transporter 2)
- NUP210L (nucleoporin 210 like)
- PABPC1 (poly(A) binding protein cytoplasmic 1)
- PABPC3 (poly(A) binding protein cytoplasmic 3)
- PIGS (phosphatidylinositol glycan anchor biosynthesis class S)
- PLOD2 (procollagen-lysine,2-oxoglutarate 5-dioxygenase 2)
- PMPCA (peptidase, mitochondrial processing subunit alpha)
- PRKAR2A (protein kinase cAMP-dependent type II regulatory subunit alpha)
- RETREG3 (reticulophagy regulator family member 3)
- SENP5 (SUMO specific peptidase 5)
- SLC30A9 (solute carrier family 30 member 9)
- SPART (spartin)
- SRP72 (signal recognition particle 72)
- STOM (stomatin)
- TFRC (transferrin receptor)
- TIMM10B (translocase of inner mitochondrial membrane 10B)
- TLE3 (TLE family member 3, transcriptional corepressor)
- TSLIG3A (tRNA splicing ligase complex subunit 3A)

Study: PMC9235320
